Factor: ZFX (zinc finger protein X-linked)
Species: Homo sapiens
Database: ChIP-Atlas target genes
Method: ChIP-seq peaks within 1 kb of the transcription start site, averaged over public experiments; at most 1,000 genes are listed

Genes ranked by mean peak score (1000):
INO80D, PCBP2, SELENOT, PRCC, NAA25, UBE2I, TRDMT1, FBXW4, UPF1, PSMD3, SETD2, HECTD1, UBE2L3, ZFX, ZMYND11, CDC27, PSMD14, MARK2, CNOT4, NDFIP1, ANKRD40, UBAP2L, LTAP1, KLHL9, NRF1,
INTS2, KDM3B, KDELR1, ZC3H7B, RANGAP1, ATXN7L3B, DCAF5, EIF2D, CUL1, ANKRD52, FHIP2A, PSMA1, DHX30, ATG2A, SOX6, C11orf58, TLK2, TOP2B, DDX59, NSMAF, SENP6, TBCA, MED26, PSMD6, ZNF783,
FNBP4, ZGPAT, ARFRP1, RBBP6, EIF4H, NSD3, RWDD1, THAP3, MARCHF5, CPEB3, ZNHIT2, NIPBL, TENT2, UBE2J1, BAZ1B, CREBZF, HERC3, YTHDF2, PYURF, PIGY, SRSF4, MAP2K4, LTV1, NAE1, SZRD1,
LEMD2, FAM133B, KATNBL1, SMAD5, LSM5, RBM17, SCYL1, BTF3, MAP2K2, MARCHF7, WAC, ARPP19, ACYP2, CNIH1, REEP3, JMJD1C, RPL37A, USP24, DIS3L, SKP1, ZNF282, POLG, TARDBP, USP3, ARHGEF7,
FAIM, ATXN10, VPS36, SNRPB, MKLN1, PHF8, STX16, XRN2, MBTPS2, HDHD5, SLC30A5, RC3H1, DPP3, CUL5, CHD1L, LRRC47, USP47, C1orf53, RPL21, NDUFV2, SLC39A9, ERH, TMEM115, U2SURP, SMARCE1,
SLTM, PAIP1, CIZ1, GOLGB1, SRSF10, AMBRA1, MTMR9, LONP2, ABCC11, RDH14, PDXDC1, ZMPSTE24, RAC1, PHRF1, CAPN7, EIF2S2, NUDT19, PCNP, POLR3E, TM9SF3, RMDN1, CPNE3, TSLIG3B, ZNF319, USB1,
NSD1, TRIM52, SDHAF2, CPSF7, ACBD6, UQCRFS1, HINT1, SACM1L, EEF1AKMT1, PCNX4, TSPAN10, NPLOC4, ZNF407, GART, RSRC1, ZC3H14, RBM41, ZNF460, VPS4A, VCP, NCKAP1, ATP5MC3, FRS2, ZNF32, ARIH1,
NDUFB2, GSK3A, MRPL19, DOCK7, UIMC1, ELAC1, SRSF11, ZNF326, DENND1B, CLK3, ZNF398, KCMF1, UNC50, COA5, RNF135, VWA8, PRPF39, OLA1, RPTOR, HUS1, USP14, TARBP2, TMEM106B, DICER1, METTL8,
DCAF17, NEK9, ZNF280D, ZKSCAN8, DYNLT2, ERMARD, ZXDB, SNX17, HNRNPM, EIF2B4, SH3GLB1, DDX42, CCDC47, FZD6, PSKH1, CPSF6, SOCS6, KIN, ATP5F1C, PDCD6IP, ZNF180, TADA1, NCOA7, LOC100287896, LIPT2,
TARS3, SNRPB2, NCOA5, KAT6A, UBOX5, FASTKD5, SAXO1, RRAGA, TNPO1, SNRPD1, NUDCD3, ENOX2, IREB2, KPNA2, FEM1B, RHNO1, FOXM1, SUGCT, MPLKIP, EXOSC6, C19orf12, NCOA4, AZIN1, RCN2, THAP5,
DNAJB9, ZNF337, MRS2, C10orf143, FEM1C, API5, RPSA, MAN1A2, CAPN2, PDCD2, YRDC, C1orf122, CLCC1, FBXO38, DNM1L, WDR45B, UBE2R2, C1QBP, EPM2A, MANSC4, KLHL42, RETSAT, SH2D6, ATP6V1G1, NUDT2,
KIF24, HSPE1-MOB4, HSPE1, HSPD1, INVS, ERP44, CCNT1, PDCD7, RAD23B, EDF1, SYPL1, TFAP4, VPS54, RIC8B, H6PD, TGFBRAP1, SETD5, MED15, SNX4, RNF14, HNRNPH1, NPEPPS, VRK2, AFG3L2, ZNF639,
TCERG1, HDDC2, CKAP5, PSMC6, PDE12, YBEY, MCM3AP, PRDM15, MRPS2, PIERCE1, RBM33, PARK7, ZBTB38, SDCCAG8, CEP170, WDR43, RIMOC1, TMEM18, TUBD1, RPS6KB1, PSMD12, FBXL5, FBXO30, UFSP1, CNBP,
SLC35D1, RNF169, ZSCAN26, ZNF652, DCUN1D1, SEC24B, STK3, ZNF746, ZC3H4, PAN3, DLD, TSEN15, MOB4, TSLIG1, RBBP4, LPGAT1, RBM14-RBM4, RBM14, DNAJC30, BUD23, SULT6B1, CEBPZOS, SMARCAL1, PRDM4, SMARCA4,
ZC3HAV1L, SLC22A5, ANO10, ABHD5, GCFC2, NRDE2, FUT4, RAD54L2, LARP1B, XRCC2, MALSU1, PARD3B, CSE1L, ARL2BP, PFN4, FAM228B, RPL14, PHF3, HNRNPA0, IFT57, MAD2L1, TMEM9B, EIF2AK4, ATAD1, SREK1IP1,
CWC27, TRAM2, NDUFC2-KCTD14, NDUFC2, BZW1, ALDH5A1, PRELID3B, CUL3, OARD1, NFYA, SRRM2, YLPM1, NDUFV3, TDG, PAXIP1, FKBP3, ZBTB7A, UQCRH, LRRC41, MACROH2A1, CDC16, TXNRD3, SRSF6, ADCK2, CASD1,
MAP4K5, ATL1, ZNF22, SRP9, HINT3, ETFA, PFDN4, STX17, HSD17B12, ZFP30, HESX1, APPL1, RPL22, ZNF606, GLO1, CRTAP, ARFGEF2, ECPAS, WAPL, DCAF10, PBRM1, GNL3, WDR26, AFF4, TMED10,
ZNF425, SNX5, MGME1, TCTN1, AKAP7, CBLL1, ZNF24, USP40, DENND6A, NAPEPLD, TRRAP, TRIM44, DDX17, RPLP2, ZNF862, RAB2A, MSH6, TNKS, EIF3B, CDKN2AIP, RNF7, ZYG11B, SPIDR, C2orf42, COP1,
DHRS4, MTREX, DHX29, SLC24A1, INTS14, WDFY3, PPP1R9A, ATG4C, ATP11B, KPNA4, RAP1GDS1, FXN, ZNF302, ZSWIM7, TTC19, MGRN1, RITA1, DDX54, COQ8A, WHAMM, KBTBD7, HNRNPUL1, UCKL1, TEX14, RNF138,
RAD51C, CAND1, LYRM9, NIPAL2, RBM6, PTDSS1, MTERF3, TMED7-TICAM2, TMED7, NDUFB4, DCPS, GPR27, EIF4E3, CAPZA2, RNF10, COX18, NSMCE4A, RAB22A, SCOC, URI1, OTUD7B, GLUL, C15orf61, E2F4, C17orf75,
UNK, SLC39A6, UBA5, ACAD11, ZFYVE9, GTF2IRD2B, AP3M2, HSPA9, ABT1, BPNT2, RAB11FIP2, RAB18, ARHGAP21, TRIM33, PTPMT1, CELF1, YIPF4, BOD1, ZMYND12, PPCS, CCDC30, TIRAP, ZBED8, CCDC117, LYSET,
MOAP1, KDM4B, TATDN2, FAM120B, AMFR, ZNF624, OSCP1, CPLANE1, PACS2, BRF1, FBXW11, PRELID3A, SLC35B4, RBM25, ORC4, MBD5, MAGEF1, URGCP, ZNF410, NBPF12, THOC7, ATXN7, METTL25B, ISG20L2, RPLP1,
TEFM, BCL2L1, SAYSD1, SLC71A1, PUM2, ZC3H11A, URGCP-MRPS24, BRD7, EIF3A, CGGBP1, DTD2, ZSCAN25, SCAF11, PANK3, H3-3A, EEF1A1, STAU1, ATIC, FBXL17, RPS23, ATP6AP1L, PARP1, SMNDC1, PPP4R3A, PET117,
KAT14, TMLHE, SPRY3, ZNF322, NT5C3A, SURF4, RBAK-RBAKDN, RBAK, HDAC4, RNPEP, INTS15, POMK, VPS29, RAD9B, BMS1, KHNYN, CBLN3, ERI3, ZNF451, NHLRC2, DCLRE1A, ZSCAN32, ZNF174, FAM20B, AP5S1,
PSMC2, MTX2, HACD3, DNAJA2, LIN9, TMEM138, CYB561A3, RESF1, KANSL2, ITSN1, CRYZL1, SS18, ARL14EP, TRIP11, SOD2, PERP, RPS4X, IFT38, ZSCAN30, ZNFX1, SEM1, CLPX, SF3B3, COG4, DTWD2,
MAML1, EAPP, COPZ1, EID1, WTAP, RBM12, CPNE1, HERPUD2, IPO7, MTMR10, CEBPG, ZCCHC3, SNX9, MOV10, ZBTB43, CEP350, ANKRD46, CCNL1, XPC, LSM3, RPL3, NIPSNAP2, LRRC40, TTC8, MLST8,
OPA1, SWSAP1, CNIH4, KPNA6, PTPN9, AP3D1, MRPL3, LRRC58, UTP18, MBTD1, NDEL1, NUP153, POLQ, FOXK2, CMTM4, CTSL, LRRC37A3, AVEN, BRD4, QSER1, VHL, NFKB1, KIAA1586, SNX19, MFF,
GBE1, DDX6, PM20D2, RPS15, ARMH3, MOB1A, NUP42, IQCB1, EAF2, NMNAT1, LZIC, FAM169A, LUC7L, RUSF1, DENND10, ARID2, UBR3, MIER3, RPL37, MLH3, TMEM117, LRP11, ACSL3, MED30, IFT74,
FBXO7, VDAC2, HNRNPR, ADD1, TSPAN3, FUCA2, RC3H2, PUS7, ZNF777, NAA30, MDM4, KIAA0753, ZXDA, KBTBD3, AASDHPPT, GHITM, TXNDC17, FAM174A, TBC1D15, H2AX, ZNF12, PSMD7, KDM5C, DNAJC25-GNG10, DNAJC25,
MORC2, RBM26, RAB7A, TMX4, ADGRA3, CRTC3, TM2D3, GALK2, COPS2, SCNM1, LYSMD1, SEC22C, RCC1L, ZFP64, MON1A, CCNJ, DDX47, UBE2D2, SLC35B3, SIMC1, SMIM26, MRPS26, RTN4IP1, QRSL1, ZNF518A,
DENND1A, VPS37A, CNOT7, LZTR1, PEX39, SMU1, PSMB2, LARP4, DEPDC1, DNAJB1, PPAN, AK3, SNRPG, KCTD3, TERF1, LDHB, ITPRIPL2, STK35, IDE, H3C13, ZCWPW2, AZI2, ARHGEF11, USP22, ZNF654,
PDS5A, SNW1, SS18L2, CIBAR1, EXD2, PPAN-P2RY11, SOD1, MTDH, TMCC1, FANK1, ARL8A, TP53BP2, RNF146, TAF7, CCNQ, ZNF500, C8orf76, EMC8, COX4I1, TCF25, ZKSCAN2, BRWD1, DPP8, CLNS1A, EIF5,
RCBTB2, IAH1, CARS2, AHCY, ILKAP, SMIM10L1, PRH1-TAS2R14, H2BC18, SCLY, TDRD3, PAXBP1, RANBP17, ZNF37A, POLK, CERT1, WRNIP1, TTC9C, MAP3K2, HNRNPUL2, DYNLRB1, NCOA6, SLC9B2, ZNF143, ATL3, ZUP1,
RIF1, FH, ZNF112, COPB2, NUP58, LYPLAL1, NAXE, UTP15, ANKRA2, VPS45, POGK, ABCB10, NIT2, YTHDC2, SEPHS1, KIFBP, SFSWAP, C3orf38, ACAD9, MANBAL, EDEM1, STX18, PRPF8, GOSR2, HMGB1,
MBIP, POMT2, GSTZ1, ETV3, TP53RK, SPDL1, LSM14A, TTC12, SMC1A, RIBC1, SUGP1, MAU2, STYXL1, THEM4, PHLPP2, XPA, LANCL2, CLCN7, ATG10, PHC3, TFAM, POM121, PHIP, REPIN1, IMPACT,
SLC25A3, EGLN1, SMARCA5, POMZP3, MAN2A2, COPB1, SRI, PSMD2, WWTR1, ZNF778, RNF115, POLR3C, ACOT2, RNF113A, NDUFA1, RBM15B, SNX27, NDUFAF5, ESF1, ZNF747, RWDD3, COX5A, NCAPG, ZBTB45, AADAT,
PCYT1A, NAA60, RNF141, PHC2, ATPAF1, ATE1, TMEM71, PHF20L1, PITHD1, LAPTM4A, CHD1, RPS3, ZNF148, SRP14, GAPVD1, TPRA1, TCAF1, PSMB7, RPS15A, LATS1, FAM91A1, FER, PSEN2, SLK, DNAJC3,
ANGEL2, BCAP29, SLC36A4, LAMTOR5, TMEM245, CCT7, TWSG1, CANX, CWC25, LSM6, ABL2, EIF1, HLCS, LUC7L3, DUSP12, ZC3H12C, GPD2, NUP133, ANK3, PSMC1, MANEAL, SPG7, WDR37, DGKE, C17orf67,
SLC25A36, NPEPL1, ZNF717, TMEM131, NANP, CHCHD6, RPL5, TMEM62, RIPK2, RBSN, UBXN4, RAB30, DCAKD, NGRN, RHEB, TFPT, PRPF31, DDX19B, AARS1, TSEN2, LOC100289561, FOXJ2, PPA1, DENND6B, ATP5MG,
CDKN2A, FAM168B, LONRF2, FIP1L1, TNRC6A, RNF103, CCNT2, GATAD1, CLDND1, ACAT1, XRCC6, DESI1, RTEL1, PRKAR1B, RHBDD3, EWSR1, LIMS1, RBIS, PARD6B, NUP210, YIPF2, TIMM29, SUPT16H, MRPS16, BRD1
